# zinc ion import into organelle

Organism: Candida dubliniensis CD36
Source: Gene Ontology annotations
Aspect: biological process
Evidence codes: IEA electronic annotation

The directed import of zinc(2+) from the cytosol, across an organelle membrane, into the organelle.

Genes annotated directly (2):
- CD36_46230 (metal cation transporter): acts upstream of or within, IEA
- CD36_16990 (Zn(2+) transporter): acts upstream of or within, IEA

Identifier: GO:0062111
Parent terms: is a zinc ion transmembrane transport
Child terms with annotated genes: zinc ion import into endoplasmic reticulum (1); zinc ion import into Golgi lumen (1)
